Organism: Caenorhabditis elegans
Source: WormEnrichr library GO Biological Process AutoRIF
Set type: genes linked to the term through PubMed papers that mention both

Genes (27):
ain-1, sem-5, lin-1, sem-4, lin-3, tbx-9, cdf-1, vps-52, nhr-43, ztf-17, gap-1, swsn-4, let-23, egl-17, bed-3, mpk-1, emb-4, egl-15, alg-1, sos-1, sli-1, lin-39, sur-2, lin-12, lin-26,
let-60, elt-6

Gene set: positive regulation of vulval development (GO:0040026)
